microRNA set: miRNA regulation of p53 pathway in prostate cancer
Species: Homo sapiens
Database: miEAA, miRPathDB WikiPathways mature

microRNAs (99):
hsa-let-7b-3p, hsa-let-7f-2-3p, hsa-miR-106a-5p, hsa-miR-106b-5p, hsa-miR-1185-1-3p, hsa-miR-1185-2-3p, hsa-miR-1225-3p, hsa-miR-1228-5p, hsa-miR-125b-5p, hsa-miR-1279, hsa-miR-128-3p, hsa-miR-1297, hsa-miR-130a-3p, hsa-miR-133a-3p, hsa-miR-138-5p, hsa-miR-141-3p, hsa-miR-143-3p, hsa-miR-148a-3p, hsa-miR-152-3p, hsa-miR-155-3p, hsa-miR-16-2-3p, hsa-miR-17-5p, hsa-miR-181a-5p, hsa-miR-18a-5p, hsa-miR-193a-3p,
hsa-miR-195-3p, hsa-miR-19a-3p, hsa-miR-19b-3p, hsa-miR-200a-3p, hsa-miR-200b-3p, hsa-miR-200c-3p, hsa-miR-200c-5p, hsa-miR-208a-3p, hsa-miR-208b-3p, hsa-miR-20a-5p, hsa-miR-20b-5p, hsa-miR-21-5p, hsa-miR-214-3p, hsa-miR-219a-2-3p, hsa-miR-221-3p, hsa-miR-222-3p, hsa-miR-223-3p, hsa-miR-224-5p, hsa-miR-26a-5p, hsa-miR-26b-5p, hsa-miR-2861, hsa-miR-296-5p, hsa-miR-29a-3p, hsa-miR-29b-3p, hsa-miR-29c-3p,
hsa-miR-300, hsa-miR-301a-3p, hsa-miR-30a-5p, hsa-miR-30b-5p, hsa-miR-30c-5p, hsa-miR-30d-5p, hsa-miR-30e-5p, hsa-miR-3117-5p, hsa-miR-3144-3p, hsa-miR-3145-5p, hsa-miR-3201, hsa-miR-323a-3p, hsa-miR-34a-5p, hsa-miR-3606-5p, hsa-miR-3617-5p, hsa-miR-3620-3p, hsa-miR-3680-3p, hsa-miR-3680-5p, hsa-miR-376c-3p, hsa-miR-425-5p, hsa-miR-429, hsa-miR-4465, hsa-miR-4697-3p, hsa-miR-4777-5p, hsa-miR-4791,
hsa-miR-483-3p, hsa-miR-486-5p, hsa-miR-492, hsa-miR-496, hsa-miR-499a-5p, hsa-miR-513b-3p, hsa-miR-518c-3p, hsa-miR-519c-3p, hsa-miR-519d-3p, hsa-miR-543, hsa-miR-5682, hsa-miR-605-5p, hsa-miR-6074, hsa-miR-622, hsa-miR-638, hsa-miR-641, hsa-miR-6502-3p, hsa-miR-6871-3p, hsa-miR-6882-5p, hsa-miR-8068, hsa-miR-888-5p, hsa-miR-892b, hsa-miR-92a-1-5p, hsa-miR-944
